# ZEB1 (zinc finger E-box binding homeobox 1)

Organism: Homo sapiens
Source: ChEA3 tissue library, upper GI
Content: genes co-expressed with the factor in samples of this tissue

Co-expressed genes (300):
XK, RPL17P19, NAA11, TPTE2P3, RP11-119H12.1, OPN5, CEACAMP3, OR4K11P, SLC35G6, AP1B1P1, SLC38A5, RP11-249L12.1, ZSCAN23, IL3, SHC1P2, FEZ2, BCORP1, RP3-476K8.4, RP11-96L14.7, SNCA, HAGH, RP11-959F10.5, RAB9B, BNIP3L, AKT3,
NPM1P36, STXBP6, DEFB124, TSNARE1, TAL1, RPL23AP8, GALNT9, NFE2, BHLHE22, MYO1H, HBD, GPX1P1, FAM217B, ALDH1L1, GPX1, UBTFL11, NCAM2, TPTE2P2, NHSL1, DMD, ZBTB47, ADCY10P1, RP1-223H12.5, CH17-258A22.4, PPP1R42,
WDR45, GALNT18, PNLIPRP1, RCVRN, ZNF865, STRADB, NANOS3, TBC1D8, VENTX, CASTOR3P, PLCB4, TMOD2, NTRK1, STARD8, DSTN, NRXN3, CABCOCO1, CDON, MYLK, FBXO32, EEF1AKMT1, LRRC32, GJD4, RP11-386I23.1, MIMS2,
PRORY, SLMAP, RP1-130L23.1, KRT26, GHR, SHISA2, FAM50A, CAVIN2, WFS1, FNBP1, RBBP8, PCNX1, ANKS3, BAALC, SMIM19, PTGER3, TMEM132B, GYPC, MYT1L, CTD-3092A11.3, RP11-484L7.2, HOOK3, RP11-352E6.2, MAP1B, DYNC1LI2,
SGSM3, RAB23, PCDHGA5, HBG1, PIK3R1, KCNMA1, DNAAF11, FHL1, KCNMB1, FIS1, MARCHF8, ISCA1, ELOC, SCG3, PDE1C, MOGAT1, MCAM, PDZD11, DIP2C, TPM2, SCN2A, SLC8A1, PDE5A, STXBP3, DRC1,
PDZRN4, BRSK1, AL138479.3, HSPB7, TRPM8, MAMDC2, PPP1R12B, ENTPD8, RWDD4P2, GUK1, PRUNE2, TMTC1, SH3BGRL, ZNF577, HAND2, CFL2, TRIM60P19, FLT1, BTC, GYPB, RPL7P47, SPACA3, CRYZ, MED15P9, CNTN1,
SORBS1, BMPER, CLIC4, BPGM, CLEC4E, ACTA2, TAGLN, HBB, HIPK3, RGS10, ABHD17A, SLC22A5, SHE, IL17D, NHSL2, GON7, EPHA7, ADIPOQ, LTBP1, KANK3, AC144530.1, GABRA3, FAM13B, GREB1, PALLD,
ITGA1, L1CAM, RNF11, PRELP, ANK2, TPM1, CACNA1C, SCN3A, RGMA, HAUS3, RUNX2, MSRB3, PIAS2, CHRDL1, FAT3, BCL2L2-PABPN1, MED21, ARMCX1, LPP, ATL3, TBX3, ELAVL3, ECSIT, NEUROD2, FAM204A,
KLHL42, PPM1A, CACNA1H, RTL8B, LAMA2, PSMB3, PLA2G7, SYNE3, DOCK11, CRIPTO, FAM13C, STON1, TMX4, RGMB, RGS5, MTURN, ST8SIA1, ABHD6, NRP2, MIPEP, GRAMD1B, PCYT1B, TIMM9, GADL1, NAB2,
SVIL, GIMAP2, PGM2L1, LHFPL3, FBXO31, SYNPO2, NT5DC3, ADGRD1, ASB2, LRRN3, LYRM4, SRA1, GAN, DPYSL3, NFIC, PCSK7, HS6ST3, TNS1, ASB5, FZD4, BHLHE41, VWF, RNF125, ZNF251, GRIK4,
RYR2, CNN1, OR7A17, BDP1, RP11-462D18.2, TBX2, TMEM176A, AQP1, CYBRD1, USP9X, KCNJ5, TRIM36, GABARAPL2, ADCY5, ARHGAP35, ZBTB16, HBQ1, PJA2, IRS1, C7, PPARGC1A, PLIN4, SBSPON, PRDX2, PDZD8,
PGM5, PCDHGA2, FGL2, GNG11, MKS1, AIG1, RP4-665N4.4, IL6ST, CSRP1, ASAP3, GRPEL2, HFM1, CZIB, ITPR1, AOC3, SGIP1, NOS1, WAC, CLASP2, PRICKLE2, VIP, RSPH1, JPH2, NIBAN1, TRAF6
